Organism: Mus musculus
Source: Alliance of Genome Resources disease annotations
Evidence codes: IEA electronic annotation; TAS traceable author statement

Associated genes (1):
- Chrnd (cholinergic receptor, nicotinic, delta polypeptide): implicated, TAS (Tg(Ckm-Chrnd*S262T)40Cgz) PMID:8538674 | implicated via orthology, IEA based on CHRND (Hsa)

Disease: congenital myasthenic syndrome 3A
A congenital myasthenic syndrome characterized by autosomal dominant inheritance of postsynaptic neuromuscular junction defects resulting in prolonged synaptic currents and early-onset progressive muscle weakness that has material basis in heterozygous mutation in the CHRND gene on chromosome 2q37.
Identifier: DOID:0110666
Synonyms: CMS3A; congenital myasthenic syndrome 3A, slow-channel
Parent terms: is a autosomal dominant disease; is a congenital myasthenic syndrome
